# biliary tract disease

Organism: Caenorhabditis elegans
Source: Alliance of Genome Resources disease annotations
Evidence codes: IEA electronic annotation

A hepatobiliary disease that is located in the biliary tract.

Associated genes (1):
- let-756 (Protein let-756): marker via orthology, IEA based on FGF2 (Hsa)

Further genes annotated to more specific terms (297):
try-3, F46A8.4, ugt-40, set-16, srp-8, F56A4.3, zmp-5, F32H5.1, nhr-166, rme-2, ctps-1, C32F10.8, tax-6, erm-1, gpx-3, R04A9.7, gst-10, H14N18.4, abcx-1, dhcr-7, oct-1, nex-2, F49F1.18, zmp-3, C32D5.12,
cyp-13A2, cnp-2, dgn-2, pgp-14, mrp-1, aak-1, gst-25, F59F5.3, Y45G12C.3, let-60, ckr-2, C06E8.5, cyc-2.2, pgp-5, cpi-2, sod-2, ubr-5, tat-2, gdh-1, acox-1.3, gpx-5, unc-44, dgn-1, cpr-2, add-1,
nhr-8, ugt-37, ckr-1, cyp-13A1, cyp-13A6, pvf-1, F21G4.1, pcn-1, cah-5, cpr-4, skn-1, pgp-1, dct-15, F47E1.2, gst-41, unc-45, T13H5.8, dyf-2, C03H5.4, cyp-13A5, gst-1, mes-2, cyp-13A8, Y39G8B.1, lmp-2,
nhr-159, pgp-12, npp-11, cyp-13A11, C01G5.5, dpyd-1, W07B8.4, K09A9.6, ctl-1, C27C7.5, K05B2.2, daf-12, gnrr-1, lmp-1, srp-6, spe-39, T19C3.5, gad-3, F46A8.5, F47E1.4, F46A8.8, sma-4, unc-70, F56A4.4, epg-9,
wrt-7, wrt-1, cdk-1, add-2, cyn-2, nhr-48, ugt-62, ifd-2, ensh-1, K02F3.2, gst-23, cyp-13A12, nhr-253, nhr-188, zoo-1, cyp-13A10, cpr-9, pmp-1, abch-1, abts-4, cpb-3, crt-1, daf-18, ugt-42, C53D5.5,
cyp-13B2, spc-1, glp-1, cpr-1, mks-5, mrp-2, alh-3, ZK892.4, aat-2, cyn-7, cyp-13A7, sod-3, lrp-2, abts-2, F49F1.10, cyp-13A4, jun-1, adh-5, argn-1, rsks-1, K08B4.7, lin-12, rnt-1, ZC443.1, ctl-3,
daf-4, ptc-1, wrt-6, pgp-9, C56G3.2, xpo-1, mom-2, pbrm-1, ugt-61, idh-1, cyc-2.1, srp-7, acox-1.4, exc-14, obr-1, bcs-1, xdh-1, R06A10.4, sknr-1, asp-17, tag-290, asp-4, pgp-8, ddr-2, F11E6.8,
rac-2, F15E6.6, nhr-189, ugt-39, pgp-3, Y38H6C.8, let-502, asp-15, trt-1, F49F1.9, cri-2, acox-1.2, idh-2, hmgs-1, pygl-1, Y46B2A.3, C07D8.6, F25D1.3, gpx-4, cyp-44A1, slc-25A18.1, hum-2, cyp-13A3, Y71G10AR.4, mrp-6,
zmp-6, aak-2, arx-1, cpi-1, ctl-2, cah-6, vps-33.2, zmp-2, let-23, elt-1, tat-3, let-526, pgp-4, sox-2, ptc-3, Y7A9A.1, cpr-3, cyn-1, ugt-52, abts-1, cyp-13B1, sta-1, gspd-1, B0228.7, asp-7,
pgp-6, abts-3, srp-2, B0205.4, F01G10.10, hsp-90, aat-1, piit-1, hmg-1.2, vps-18, F53F1.2, R09H10.3, ZK697.8, C06C3.3, acn-1, nhr-221, cpr-8, mrp-7, Y32F6B.1, osta-2, T03D8.6, mks-6, exc-15, gsa-1, rict-1,
hda-6, npr-24, abt-2, agt-1, aat-3, mlt-11, nfm-1, lin-45, xpd-1, acox-1.1, ztf-14, cpb-2, plr-1, K03B8.6, pgp-7, ctf-4, T22F3.12, pgp-2, amx-2, K05F1.6, cah-3, ncam-1, C24A3.4, C05C9.1, ugt-41,
K05C4.5, cat-4, bec-1, rege-1, tra-1, pmp-2, F53E2.2, cki-2, rho-1, osta-3, cpr-6, clec-86, wrt-4, mks-3, mthf-1, cpr-5, wrt-8, apr-1, cyn-3, zfyv-19, cpb-1, hda-2

Identifier: DOID:9741
Synonyms: BILIARY TRACT ABNORMALITY; biliary tract diseases
Parent terms: is a hepatobiliary disease
Child terms with annotated genes: biliary tract benign neoplasm (93); gallbladder disease (65); cholelithiasis (23); bile duct disease (274)
